Organism: Homo sapiens
Source: Human Phenotype Ontology gene annotations

Genes with this phenotype in their diseases (2):
- ZFHX3 (zinc finger homeobox 3): idiopathic generalized epilepsy 20 (OMIM:621500, 3/3)
- AFG2A (AAA ATPase AFG2A): Microcephaly-intellectual disability-sensorineural hearing loss-epilepsy-abnormal muscle tone syndrome (ORPHA:457351, occasional)

Phenotype: EEG with frontal sharp slow waves
EEG with sharp slow waves in the frontal region. Sharp slow waves are focal sharp transient waves of a duration between 80 and 200 msec followed by a slow wave.
Identifier: HP:0011290
Parent terms: is a EEG with focal sharp slow waves; is a EEG with frontal epileptiform discharges
